Organism: Homo sapiens
Source: Enrichr library Rummagene signatures
Set type: gene sets mined from supplementary tables of open-access papers
Resource: https://rummagene.com/

Labelled up (14):
ASIP, BNC2, EIF2S2, GSS, HERC2, IRF4, MC1R, OCA2, RALY, SLC24A4, SLC24A5, SLC45A2, TYR, VASH2

Gene set: PMC8446646-Table 9.xlsx-S9D-Table S9D Follow-up Gene Expression Analysis - Color Genes - Broca S Region Versus Wernicke S Region
Study: PMC8446646
